# Transmission across Chemical Synapses

Organism: Homo sapiens
Source: Harmonizome dataset Reactome Pathways 2014
Set type: pathway

Genes (201):
GRIN1 HRAS MDM2 CACNA2D1 ADCY7 GNG3 GABRA2 GAD1 KCNJ9 PPFIA1 UNC13B KCNJ16 SYN1 ADCY9 CACNA1A CHRNA4 CAMK2D GLS CAMK2G STX1A CACNB1 GRIK5 GNB2 PLCB1 GRIA4
SLC5A7 CACNG4 GNAI1 GRIK2 PRKCG GNAI2 DLG3 PRKACA GABRR3 CAMK2B SLC1A1 GNG11 CAMK4 ADCY3 CHRNA1 SLC18A2 SLC1A7 GNG8 GABRB2 NSF RASGRF2 PPFIA3 ALDH2 GNG7 BCHE
CACNG8 STXBP1 GRIN2B CHRNE AP2S1 ACHE GNG12 GNG5 CHRNB2 GRIA2 RAB3A SLC1A6 MYO6 SLC6A13 KCNJ2 ARHGEF9 GNAL PICK1 COMT PRKCB CACNA1E SLC1A3 GABRA6 PLCB2 AP2A1
RPS6KA1 CPLX1 MAOA KCNJ4 EPB41L1 VAMP2 GAD2 PRKCA SLC18A3 PRKACB KCNJ10 SLC32A1 SYN3 SLC17A7 CACNG3 CALM1 PDPK1 AP2M1 GNG10 DNAJC5 SLC38A2 CHRNA2 GNB3 RPS6KA3 GABBR2
AKAP9 KCNJ6 ADCY4 GNAT3 ALDH5A1 RPS6KA2 KCNJ15 GRIP1 ADCY1 GNB4 ADCY2 GABRR2 SLC6A11 GRIK4 CACNB2 GABRA1 MAPK1 GABRA4 CAMKK1 SNAP25 CHRNB4 RRAS SLC1A2 GRIA1 KCNJ3
GABRA5 SYN2 CACNB4 GABRQ CHRNA6 GABRB1 AP2A2 CACNA2D3 KCNJ12 GRIK3 CACNG2 RPS6KA6 SLC38A1 PRKACG GNGT2 GRIN2C GLUL DLG4 GNG4 GLS2 SLC6A12 KCNJ5 CACNA2D2 GABRA3 ABAT
CACNA1B BRAF CHRNG PPFIA4 CHRNA7 RASGRF1 GRIK1 HSPA8 RAF1 GRIN2D AKAP5 NEFL SLC6A1 ADCY6 TSPOAP1 PLCB3 ADCY5 GABRR1 CAMK2A CACNB3 RIMS1 CHRNB3 GNB1 GRIA3 GNGT1
SYT1 AP2B1 GABRB3 SLC22A2 GNAI3 GABRG2 CHRND CHRNA3 ADCY8 CHRNA9 CHAT PPFIA2 GABBR1 CREB1 GRIN2A GNB5 GNG2 DLG1 GNG13 SLC22A1 NCALD ACTN2 GABRG3 CHRNA5 GRIP2
SLC6A3

Link: http://www.reactome.org/PathwayBrowser/#/R-HSA-112315
